GO term: interleukin-23-mediated signaling pathway
Species: Bos taurus
Database: Gene Ontology annotations
Description: The series of molecular signals initiated by interleukin-23 binding to its receptor on the surface of a target cell, and ending with the regulation of a downstream cellular process, e.g. transcription.
Identifier: GO:0038155
Synonyms: IL-23-mediated signaling pathway; interleukin-23-mediated signalling pathway
Parent terms: is a cytokine-mediated signaling pathway
Aspect: biological process
Evidence codes: IEA electronic annotation

Genes annotated directly: involved in, IEA (7):
IL12B IL23A JAK2 STAT3 IL12RB1 IL23R TYK2
